Phenotype: optic nerve hypoplasia
Species: Mus musculus
Database: Mouse Genome Informatics, Mammalian Phenotype annotations of single-gene genotypes
Description: decrease in the number of normal cells in normal arrangement in the optic nerve, typically resulting in decreased size
Identifier: MP:0006221
Synonyms: hypoplastic optic nerve
Parent terms: is a small optic nerve

Genes whose perturbation gives this phenotype (15):
- Atoh7 (atonal bHLH transcription factor 7): Atoh7<tm1(Neurod1)Whk>/Atoh7<tm2(Neurod4)Whk> PMID:18787067; Atoh7<tm1Gan>/Atoh7<tm1(Neurod1)Whk> PMID:18787067; Atoh7<tm1Gan>/Atoh7<tm1Gan> PMID:18321480
- Bld (blind): Bld/Bld<+> PMID:5656921
- Col4a1 (collagen, type IV, alpha 1): Col4a1<deltaex40>/Col4a1<+> PMID:21625620
- Fkrp (fukutin related protein): Fkrp<tm1Itl>/Fkrp<tm1Itl> PMID:20675713
- Gnpat (glyceronephosphate O-acyltransferase): Gnpat<tm1Just>/Gnpat<tm1Just> PMID:12874108
- Kif14 (kinesin family member 14): Kif14<tm1Tskk>/Kif14<tm1Tskk> PMID:23308235
- Pou4f2 (POU domain, class 4, transcription factor 2): Pou4f2<tm1Nat>/Pou4f2<tm1Nat> PMID:8632990
- Prkab1 (protein kinase, AMP-activated, beta 1 non-catalytic subunit): Prkab1<Gt(RRR454)Byg>/Prkab1<Gt(RRR454)Byg> PMID:19217427
- Pxdn (peroxidasin): Pxdn<mhdakta048>/Pxdn<mhdakta048> PMID:24895407
- Rpl24 (ribosomal protein L24): Rpl24<Bst>/Rpl24<+> PMID:9331275
- Rundc1 (RUN domain containing 1): Rundc1<tm1b(EUCOMM)Wtsi>/Rundc1<tm1b(EUCOMM)Wtsi>
- Smoc1 (SPARC related modular calcium binding 1): Smoc1<Tn(sb-lacZ,GFP)IR3.PV384Jtak>/Smoc1<Tn(sb-lacZ,GFP)IR3.PV384Jtak> PMID:21194678; Smoc1<tm1a(EUCOMM)Wtsi>/Smoc1<tm1a(EUCOMM)Wtsi> PMID:21750680
- Sox2 (SRY (sex determining region Y)-box 2): Sox2<tm1Lpev>/Sox2<tm4Lpev> PMID:16651659
- Tmem107 (transmembrane protein 107): Tmem107<tm1Lex>/Tmem107<tm1Lex> PMID:28954202
- Trp53 (transformation related protein 53): Trp53<tm1Tyj>/Trp53<tm1Tyj> PMID:10393064
